Compound: GALLIUM NITRATE
Species: Homo sapiens
Database: DGIdb

Targets (7):
- IL1B (interleukin 1 beta): TTD
- IL6 (interleukin 6): NCI
- PTH (parathyroid hormone): NCI
- RRM1 (ribonucleotide reductase catalytic subunit M1): inhibitor; ChEMBL
- RRM2 (ribonucleotide reductase regulatory subunit M2): inhibitor; ChEMBL
- RRM2B (ribonucleotide reductase regulatory TP53 inducible subunit M2B): inhibitor; ChEMBL
- TGFB1 (transforming growth factor beta 1): NCI
